HOXB13 (homeobox B13)
Homo sapiens, LncTarD

Positively regulated targets (1):
- HOXC-AS3 (HOXC cluster antisense RNA 3): Glioblastoma, transcriptional regulation, cell proliferation(+);cell invasion(+);cell migration(+); PMID 31062400
